# poor speech

Organism: Homo sapiens
Source: Harmonizome dataset HPO Gene-Disease Associations
Set type: phenotype
Association: gene-phenotype associations by mapping disease genes to disease phenotypes
Measurement: association by data aggregation

Genes (21):
- ADK (adenosine kinase)
- CHKB (choline kinase beta)
- CHMP1A (charged multivesicular body protein 1A)
- DLAT (dihydrolipoamide S-acetyltransferase)
- GJC2 (gap junction protein gamma 2)
- KANSL1 (KAT8 regulatory NSL complex subunit 1)
- KIF4A (kinesin family member 4A)
- LINS1 (lines homolog 1)
- MID2 (midline 2)
- MTO1 (mitochondrial tRNA translation optimization 1)
- POMK (protein O-mannose kinase)
- RNASET2 (ribonuclease T2)
- RTTN (rotatin)
- SMARCA2 (SWI/SNF related BAF chromatin remodeling complex subunit ATPase 2)
- SOBP (sine oculis binding protein homolog)
- TAF2 (TATA-box binding protein associated factor 2)
- TUBB4A (tubulin beta 4A class IVa)
- UBE2A (ubiquitin conjugating enzyme E2 A)
- UQCC2 (ubiquinol-cytochrome c reductase complex assembly factor 2)
- VLDLR (very low density lipoprotein receptor)
- WDR45 (WD repeat domain 45)

Link: http://compbio.charite.de/hpoweb/showterm?id=HP:0002465
